Organism: Caenorhabditis elegans
Source: Gene Ontology annotations
Aspect: cellular component
Evidence codes: IBA biological aspect of ancestor; IC inferred by curator; IDA direct assay; IEA electronic annotation; IPI physical interaction; ISS sequence or structural similarity

Genes annotated directly (13):
- zyg-11 (Early embryogenesis protein zyg-11): part of, IDA PMID:17304241; IPI with cul-2 PMID:17609115; IBA; IEA
- fem-1 (Sex-determining protein fem-1): part of, IDA PMID:17609115; IPI with cul-2 PMID:17609115; IPI with elc-1 PMID:17609115
- cul-2 (Cullin-2): part of, IDA PMID:17304241; IDA PMID:17609115; IBA; IEA
- elb-1 (Ubiquitin-like domain-containing protein): part of, IDA PMID:17609115; IPI with cul-2 PMID:17609115; IBA
- fem-2 (Protein phosphatase fem-2): part of, IDA PMID:17609115
- elc-1 (Elongin-C): part of, IDA PMID:17304241; IDA PMID:17609115; IPI with fem-1 PMID:17609115; IPI with cul-2 PMID:17609115; 1 more
- lrr-1 (PIF1/LRR1 pleckstrin homology domain-containing protein): part of, IC PMID:20978077
- zer-1 (Zyg eleven-related protein 1): part of, IDA PMID:17304241; IPI with cul-2 PMID:17609115; ISS; IBA; 1 more
- vhl-1 (von Hippel-Lindau tumor suppressor homolog): part of, IPI with cul-2 PMID:17609115
- ebax-1 (SWIM-type domain-containing protein): part of, IPI with elc-1 PMID:24012004; IBA
- fem-3 (Sex-determination protein fem-3): part of, IDA PMID:17609115
- rbx-1 (RING-box protein 1): part of, IDA PMID:17609115; IPI with cul-2 PMID:17609115; IEA
- C48D1.1 (Zer-1-like leucine-rich repeats region domain-containing protein): part of, IBA; IEA

Genes annotated directly: part of, IBA (14):
- H24K24.2 (DUF2428 domain-containing protein;Leucine-rich repeat-containing protein 29;Protein NLRC3)
- H04D03.4 (Protein NLRC3)
- Y71A12B.12 (Protein zer-1 homolog;Protein zyg-11 homolog B)
- gadr-3 (Gastrulation-defective protein 3)
- gadr-2 (Leucine-rich repeat-containing protein)
- gadr-4 (uncharacterized protein)
- Y9C9A.13 (uncharacterized protein)
- F44E5.2 (Zer-1-like leucine-rich repeats region domain-containing protein)
- Y55F3C.9 (ATP synthase subunit alpha;Leucine Rich Repeat family protein)
- K05C4.3 (F-box/LRR-repeat protein)
- K05C4.9 (Protein zyg-11 homolog B)
- zeel-1 (TIR domain-containing protein)
- F53G2.1 (Protein zyg-11 homolog B)
- gadr-6 (Protein zer-1 homolog)

GO term: Cul2-RING ubiquitin ligase complex
A ubiquitin ligase complex in which a cullin from the Cul2 subfamily and a RING domain protein form the catalytic core; substrate specificity is conferred by an elongin-BC adaptor and a SOCS/BC box protein.
Identifier: GO:0031462
Synonyms: CDL2 complex; CRL2 complex; cullin-RING ligase 2
Parent terms: is a cullin-RING ubiquitin ligase complex
